adult mesothoracic segment posterior compartment
Drosophila melanogaster, FlyBase phenotype annotations (phenotypic class, or the anatomical structure affected)

Any adult segment posterior compartment (FBbt:00111574) that is part of some mesothoracic segment (FBbt:00000018).

Identifier: FBbt:00111581
Parent terms: is a adult thoracic segment posterior compartment; part of adult mesothoracic segment

Genes whose perturbation gives this phenotype (1):
- Ubx (Ultrabithorax): Ubx<MX3> PMID:3917555; Ubx<MX2> PMID:3917555; Ubx<MX5> PMID:3917555; 2 more
